Organism: Homo sapiens
Source: Enrichr library Rummagene signatures
Set type: gene sets mined from supplementary tables of open-access papers
Resource: https://rummagene.com/

Labelled up (20):
ACTA2, ADCY5, ALDH2, B2M, BCL2L11, CFB, CTSB, CXCR4, FTH1, GBP1, GBP2, GBP3, JUNB, MARCKSL1, PLXNB2, RPS13, SOD2, TAGLN, TNF, WNT5A

Set: PMC7471622-mmc8.xlsx-Up In T2D beta-Unnamed 15
Study: PMC7471622
